25-hydroxycholecalciferol-23-hydroxylase activity
Sus scrofa, Gene Ontology annotations

Catalysis of the reaction: calcidiol + 2 H+ + O2 + 2 reduced [adrenodoxin] = (23S)-23,25-dihydroxycalciol + H2O + 2 oxidized [adrenodoxin].

Identifier: GO:0062180
Parent terms: is a vitamin D 23-hydroxylase activity
Aspect: molecular function
Evidence codes: IEA electronic annotation

Genes annotated directly (1):
- CYP24A1 (cytochrome P450 family 24 subfamily A member 1): enables, IEA
